microRNA set: glucose import
Species: Homo sapiens
Database: miEAA, miRPathDB GO Biological process mature

microRNAs (12):
hsa-miR-422a hsa-miR-125a-5p hsa-miR-29a-3p hsa-miR-138-5p hsa-miR-3678-5p hsa-miR-19a-3p hsa-miR-143-3p hsa-miR-184 hsa-miR-105-5p hsa-miR-451a hsa-miR-126-3p hsa-miR-23a-3p
